# negative regulation of blood vessel endothelial cell differentiation

Organism: Sus scrofa
Source: Gene Ontology annotations
Aspect: biological process
Evidence codes: IEA electronic annotation

Any process that stops, prevents, or reduces the frequency, rate or extent of blood vessel endothelial cell differentiation.

Genes annotated directly (1):
- FOXJ2 (forkhead box J2): involved in, IEA

Identifier: GO:0110059
Parent terms: is a negative regulation of endothelial cell differentiation; is a regulation of blood vessel endothelial cell differentiation
Regulates: negatively regulates blood vessel endothelial cell differentiation
